Organism: Homo sapiens
Source: Enrichr library CM4AI U2OS Protein Localization Assemblies
Set type: subunits of a protein complex or assembly
Resource: https://cm4ai.org/

Genes (9):
CLNS1A, KCTD10, LSM1, LSM4, LSM7, PRMT5, TUT1, WDR77, XRN1

Set: MRNA SURVEILLANCE AND DECAY PATHWAY
